# guanosine ribonucleotides de novo biosynthesis

Organism: Homo sapiens
Source: Biocyc, Enrichment Map gene sets

Genes (11):
GMPS, GUK1, IMPDH1, IMPDH2, NME1, NME2, NME3, NME4, NME5, NME6, NME7

Identifier: PWY-7221
